Transcription factor: SOX1 (SRY-box transcription factor 1)
Species: Homo sapiens
Database: ChEA3 tissue library, pancreas
Content: genes co-expressed with the factor in samples of this tissue

Co-expressed genes (300):
NEUROD4, POU3F4, POU3F2, HES5, SOX3, CRB2, UNCX, VANGL2, CAMKV, DPYSL5, CELSR2, DBX1, POU3F3, FAM181A, NCAN, PAX3, GSX2, SEMA5B, IGDCC3, RCOR2, WSB1, RFX4, LRRC4B, CDKN1C, DCX,
HOXD4, NHLH1, PCDH19, SALL1, HOXD3, MSI1, NEFL, SLC6A5, GFRA3, FAM171A2, SDK2, CNTN2, LLGL1, PNMA3, C2CD4C, RPRM, LRCH2, TUBB2B, CASKIN1, NDNF, GPR50, NEUROG1, ZMYM3, AC009336.19, MEGF10,
PHF21B, FGFBP3, ARID3A, LCN9, BRSK1, HOXD1, PROC, TMEM178A, STMN4, FAM131B, PLD3, MARCKS, BHLHE23, BTG2, ARX, MPPED1, GFRA1, PPP2R3B, CNTFR, TFAP2B, NRXN3, CRABP1, CBARP, TTYH1, SOX11,
HS3ST4, CECR2, LY6H, IGF2, RP11-216N14.5, SERPINF2, KCNH6, SOX2, FGF11, LBX1, HES6, MEX3B, GPC2, BRSK2, TMEM190, KCNT2, IGDCC4, KDM6B, JPH3, SCRT2, SPSB4, LMX1B, BCAM, LRRN1, GREB1,
SP8, CXXC4, PTPRS, RP11-815I9.3, IRX1, MEIS3, RP11-325K19.6, FOXA2, KCNH8, ELFN1, NPW, SEZ6L, NACAD, FTCD, MVB12B, FNDC5, EFNB3, CHGA, NHLH2, ADGRB2, NELL2, CADM3, AUTS2, SBK1, PPP6R2P1,
HES1, ELAVL2, TLX3, SLIT1, HPN, KLHDC8B, PCDHGB4, VTN, GTF2IP1, OR5M3, RP11-344E13.1, HIC2, LHX5, DENND2A, PBXIP1, OTP, PTCH1, IRF2BPL, C2orf69P3, MAGED4B, FIGNL2, P2RX3, BRINP2, RP11-433A19.2, CADM4,
SLC34A3, F7, MYCN, ACVR2B, NINL, ZIC1, CPXM1, RHBDL3, NIPSNAP1, CCDC8, GPC4, DCC, EMID1, MAGED4, DPP10, RP5-961K14.1, GPM6B, EGR1, CSN1S1, CARTPT, GALNT16, IFT140, IGFBP2, ITIH1, HOXA4,
RAD1P2, RNF224, SMIM10L2A, CERS1, TLCD4, AQP10, CACNA1I, NES, COL4A5, SERPINA11, RP11-104C4.4, HS6ST2, RP11-656G20.1, VPS37D, PABPC5, TMEM121B, DDC, ACSS3, CTNND2, CAMSAP3, EFS, AC104131.1, NPHS2, IRF2BP2, NRARP,
NPAS4, HES4, NARF, AC138647.1, DOT1L, IER2, AFDN, SSC4D, CPZ, ARID3B, SOX21, PRKAB2, HOXC4, PURG, SHROOM2, GRIN3B, FOXP4, SMIM10L2B, SMTNL2, PCDHA10, SETD5, GUCA1A, LHFPL1, FREM2, ZFTA,
GAL3ST3, PLCL1, FAR2P1, WDR86, RYR1, GOLGA2P10, NLGN4X, IGLON5, SLC26A11, HMX1, FEV, RP11-364B14.3, LIN7A, EBF4, PTPRZ1, VWA5B2, APC2, PBX2, VWCE, CALCR, FOXA1, PPP1R3B, RP4-669L17.8, CSAG3, MOXD1,
ARK2C, FAM219A, C17orf107, SLITRK2, RP11-40A7.2, KLF2P1, NR2F6, CRELD1, CELSR3, ZNF764, TF, FAR2P4, KDM5B, MAF, ELAPOR2, IGF2BP1, NEUROG2, DLL1, DSP, BTBD17, DUSP15, AC004006.2, NLGN2, SLC32A1, ZSCAN18,
VSTM2L, NYNRIN, PTPRD, TP53INP1, TLCD3B, P3H1, MYCL, H1-10, PCDHB5, GTF2IP4, CRTC1, GYG2, GTF2I, ADAMTS7, HIF3A, QPRT, LINGO1, HNRNPA0, PPP1R2P4, DPYSL4, GIPR, PRKCG, FGD1, RNF44, AC096582.8
